short stature, hearing loss, retinitis pigmentosa, and distinctive facies
Mus musculus, Alliance of Genome Resources disease annotations

A syndrome that is characterized by short stature, brachydactyly, dysmorphic facial features, hearing loss, and visual impairment and that has material basis in homozygous or compound heterozygous mutation in the EXOSC2 gene on chromosome 9q34.

Identifier: DOID:0081175
Synonyms: EXOSC2-related condition; RETINITIS PIGMENTOSA-HEARING LOSS-PREMATURE AGING-SHORT STATURE-FACIAL DYSMORPHISM SYNDROME; SHRF
Parent terms: is a autosomal recessive disease; is a retinitis pigmentosa; is a syndrome; is a Facies; is a Hearing Loss; is a Dwarfism
Evidence codes: IEA electronic annotation

Associated genes (1):
- Exosc2 (exosome component 2): implicated via orthology, IEA based on EXOSC2 (Hsa), RRP4 (Sce), Rrp4 (Dme)
